Organism: Homo sapiens
Source: ChEA3 tissue library, circulatory
Content: genes co-expressed with the factor in samples of this tissue

Co-expressed genes (300):
RP11-354K4.1, ADH6, SLC60A2P1, RPS13P2, BICDL2, TTC39C, TTLL2, ANKRD36BP1, AC006509.7, RP1-190J20.2, WDR36, ARID3A, ABC13-47656900H15.1, PPM1N, UBTFL9, NOG, RPS3AP46, OR7E162P, HNF4A, LRTM1, APOOL, EEF1A1P31, SIX3, SLC25A48, DCD,
ZNF99, CTD-2369P2.10, ARF6, GJD2, GRIN2A, HMGN2P17, PCDHA5, RPL23AP87, RP13-93L13.2, SLITRK2, ARHGEF26, UNGP1, PDGFA, AMER3, RP11-113I24.1, ZDHHC8BP, LIN52, GBP1P1, DCAKD, RP11-365F18.3, CNOT9, TBXA2R, RP5-928E24.4, MIXL1, SLC35F1,
KB-1980E6.2, MYO3B, PLD5, AC073055.2, PDZD7, MIX23, RP11-492D6.3, BTN3A2, CELF5, AC013474.4, NUTF2, FAM124A, RP1-296G17.3, GCM1, Z97634.3, ZNF688, LYPD4, CRB1, NCR1, CNDP1, CNEP1R1, PCNX2, PGBD5, RP11-154D6.2, OR9Q1,
ARX, TTC22, CIROZ, AC002429.5, POTEI, GRM3, PCDHB1, KCNG4, EIF5AP2, STK31, LLNLF-187D8.1, WNT3, ADD2, MARCHF6, ITPRIPL1, NEK8, ELAVL3, PRRT2, RP11-629F19.1, SLC7A9, RP11-451G4.2, HOMER2, HTATSF1P1, C19orf67, GGT6,
RP11-15G8.1, SYT12, TDRD12, ZNF280B, DLX6, KLHL35, TBX6, IQCN, LRRC4C, RP11-209M4.1, SCAND3, ANKS1B, PER2, OR51E2, CRIPT, GPR157, UBTFL11, RIC8B, PPIL6, SULT1A1, RP11-480I12.9, METTL2A, PNPLA1, FAR2P1, IFNL3P1,
FAM76A, CHST5, POU2F3, AC004386.4, TAT, MTHFD2P1, ASIC2, AC091493.1, NMD3, DNAJA2, ABC7-42418200C9.1, RP11-358L22.2, SCYL3, CAPN12, CNOT7, ZNF114, RIPPLY3, CFAP157, GDNF, KLHDC7A, EIF5AL1, KIF3B, CACNA1E, TCAM1P, LYPD5,
AC013470.8, AC083899.1, BAP1, PATJ, TBR1, SENP7, RP11-617J18.1, LPIN3, CCNB3P1, ASB8, FZD5, MEFV, MTND4P30, CCT6B, CTSW, ZC3HAV1, SLC17A8, KAT7, PLAG1, RP11-24B13.2, FFAR2, THRB, FUT2BP, SYT14, ARHGAP44,
UPK3BL1, C6orf132, FOXD2, SPATA17, CTC-479C5.12, G6PC2, DCLRE1C, OPRK1, PHACTR3, RP11-401N16.2, TCF24, AICDA, UBXN6, RAD52, ZNF2, ADAM29, FKBP1C, IGHVII-20-3, CCDC158, SLC3A1, LYSMD1, CICP27, SLC4A1, POLD3, CRIPTO3,
WDR55, LCMT2, DPP6, ARPC4, BCDIN3D, LDLRAD1, PAQR7, SLC25A45, AFMID, NR6A1, CEACAM22P, AARS1P1, ABC12-47043100G14.2, ABHD17AP7, AC003958.6, AC004062.2, AC004866.1, AC005040.3, AC005042.1, AC005176.1, AC005176.3, AC005178.1, AC005626.3, AC005741.2, AC005777.3,
AC005794.1, AC006070.12, AC006133.7, AC006328.1, AC006328.9, AC006335.10, AC006390.4, AC006499.9, AC007115.3, AC007322.1, AC007322.3, AC007322.5, AC007742.3, AC007967.2, AC007967.4, AC008622.1, AC008641.1, AC008984.7, AC009161.1, LINC03052, AC009237.6, AC009477.7, AC009480.4, AC009491.1, AC009892.2,
AC009947.5, AC009969.1, AC010086.5, AC010141.1, AC010141.6, AC010141.8, AC010154.2, AC010518.2, AC010518.3, AC011233.2, AC011380.1, AC012005.2, AC012075.1, AC012363.1, AC013410.2, AC013442.1, AC015818.6, AC016734.1, AC018696.4, AC018880.1, AC018902.1, AC019185.3, AC022210.1, AC023274.4, AC023274.6,
AC024082.3, AC026449.1, AC027124.2, AC027124.3, AC053503.2, AC055866.1, AC062016.3, AC063956.1, AC063956.2, AC068287.1, AC069499.1, AC073130.2, AC073464.6, AC078974.2, AC087499.8, AC087651.1, AC090955.5, AC091069.1, AC091304.1, AC092170.1, AC092601.1, AC092628.3, AC097463.2, AC097499.2, AC098784.1

Transcription factor: NKX3-1 (NK3 homeobox 1)
